# vorapaxar

Organism: Homo sapiens
Source: Harmonizome dataset Guide to Pharmacology Chemical Ligands of Receptors
Set type: ligand (chemical)
Association: receptor-ligand (chemical) associations by expert curation
Measurement: association by literature curation

A carbamate ester that is the ethyl ester of [(1R,3aR,4aR,6R,8aR,9S,9aS)-9-{(E)-2-[5-(3-fluorophenyl)pyridin-2-yl]ethynyl}-1-methyl-3-oxododecahydronaphtho[2,3-c]furan-6-yl]carbamic acid. A protease-activated receptor-1 antagonist used (as its sulfate salt) for the reduction of thrombotic cardiovascular events in patients with a history of myocardial infarction (MI) or with peripheral arterial disease. It has been shown to reduce the rate of a combined endpoint of cardiovascular death, MI, stroke and urgent coronary revascularisation. (Chemical Entities of Biological Interest Ontology, CHEBI_82702)

Genes (1):
F2R

Link: http://www.guidetopharmacology.org/GRAC/LigandDisplayForward?ligandId=4047
